transitional two stage B cell differentiation
Homo sapiens, Gene Ontology annotations

The process in which immature B cells from the bone marrow acquire the specialized features of T2 stage B cells in the spleen. T2 stage B cells express CD23 but not CD21.

Identifier: GO:0002334
Synonyms: T2 stage B cell differentiation; transitional two stage B lymphocyte differentiation; transitional two stage B-cell differentiation; transitional two stage B-lymphocyte differentiation
Parent terms: is a transitional stage B cell differentiation
Aspect: biological process
Evidence codes: IEA electronic annotation

Genes annotated directly (1):
- TRAF3IP2 (TRAF3 interacting protein 2): involved in, IEA
